Gene list: gastrointestinal system cancer
Species: Homo sapiens
Database: Harmonizome dataset GWASdb SNP-Disease Associations
Description: An organ system cancer located_in gastrointestinal tract that is manifested in organs of the gastrointestinal system. (Human Disease Ontology, DOID_3119)
Link: http://jjwanglab.org/gwasdb/gwasdb2/gwasdb2/go_trait/DOID:3119
Set type: disease
Association: gene-disease associations by manual GWAS curation
Measurement: genetic association by data aggregation from genome-wide association and other genetic association studies

Genes (652):
FUT6, APOE, FUT2, ABO, ADH1B, ALDH2, FUT3, FGFR2, TOMM40, HLA-DPA1, PLCE1, LPA, SMAD7, HLA-DPB1, CHRNA3, LDLR, ADH7, FAM3B, RASIP1, AFP, DNAH11, KITLG, HECTD4, CHEK2, PRKAA1,
MSMB, PPIP5K1, HLA-DQB2, DBP, PSCA, FUT2BP, CDK10, HYKK, FUT1, LRFN2, HELQ, NAA25, RBMS3, RPL18, SULT2B1, ITGA6, POU2AF3, RUNX1, B3GNT3, ACAD10, HEATR3, IRF4, ADH1C, SLC52A3, CHST11,
IKZF1, PDE4D, CASC15, ARID5B, KIF1B, HMGCR, HNF1B, SLC22A3, BARD1, C2, TERT, RHPN2, COL5A3, CDH1, MSH5, ABCG8, CWF19L1, PIGU, PLOD3, MAP1A, CA11, SLCO1B1, ADCY2, GRIK1, TP53BP1,
PDLIM5, XBP1, CDKN2B-AS1, CHRM2, TYR, IL33R, ADH4, HLA-DQB1, MTAP, ST6GAL1, FCRL6, BAK1, HSP90AA6P, MECOM, DEPDC5, MUC1, HELZ2, HLA-DQA1, MICA, FCRL5, SAXO5, GABBR1, JAZF1, THADA, POU2AF2,
RTEL1, PADI6, SOX6, APOM, TRAFD1, BRAP, CCDC63, GJA3, SMG6, PTPN2, SLC22A17, IL1RAP, RYR2, APOC1, POLR1HASP, SH2D4B, SLC44A5, SMARCAD1, RELN, OPRD1, PTPRM, STAT4, PCDH9, FRMD4A, CLPTM1L,
ACOXL, NR5A2, LAMA5, CADM2, EEFSEC, ITPR2, POLD3, CRTC1, SP140, CNTNAP2, EMBP1, PES1, SYK, SCUBE1, CADM1, ESRRG, LMTK2, BARX1, NANP, TNFRSF19, FARP2, PLA2G6, ZBTB20, FBXO11, ERC2,
CETP, LSP1, PRKD2, KCNQ2, CSNK1A1, TBC1D22A, SLC2A9, CNTN5, ABCC2, SLC8A1, ATXN1, LINC01621, PCDH15, EHBP1, ANKS1B, PHLDB1, NOC3L, GRIN2A, PLCXD2, MLPH, MYNN, RNF146, SLC39A6, DCC, C1orf21,
PTPDC1, CCND2, WHRN, ITGA9, MAP1LC3B2, COL1A1, LAMC1, GRID1, SEMA5B, OCA2, TMC1, GREM1, PEBP4, CDH17, CTBP2, MTMR6, RAD51B, FKBP1A, MCC, MT1A, KANK1, CLN3, WWOX, SREBF2, DGKH,
TFDP1, CEBPE, IKZF3, TBX3, ZNF230, TNRC6B, NBAS, TSPAN11, ZFAND5, SGF29, TEX41, FAM167A, ST6GAL2, ALDH1A2, CUBN, IL18R1, AMPH, PDE3A, TBL2, TRPC4, ABCC8, CNTN4, HSPA12A, AGBL4, MTX1,
IFNLR1, ACTA2, TGM5, LRP1B, DIP2B, SULT1A1, TRIM46, ATF1, LINC00299, POSTN, USP18, DOCK9, JAZF1-AS1, EIPR1, CTDSPL, ABCC4, CACNA2D3, UCK2, APBB1IP, AXDND1, ATXN2L, LGR4, SPNS1, BBX, PKHD1,
TPH2, KCNE4, HAPLN1, DCBLD1, LOC646762, ADH1A, THOC5, CLYBL, TRPM3, LPP, EFCAB11, SPARCL1, SYNJ2, CPEB1, ST6GALNAC3, BCAT1, CHD6, RARS1, CALCR, SDCCAG8, HECW1, MALRD1, ARHGEF10L, LINC00303, HCG18,
DOCK2, SLC51A, ABHD6, ECPAS, FBN1, KCNMB2, LILRB4, RUFY4, ARHGAP35, ZKSCAN1, CLPB, OSMR, KIAA0825, COL5A1, CELSR1, GNAI2, DTNB, ZFAND4, SPATA22, PDE1A, PARD3, SMAD6, HCN1, BPTF, ABTB2,
AKAP13, CDKAL1, ZC3HAV1, FER1L5, XDH, KHDRBS2, CYRIB, APP, PTPRJ, TRAPPC9, CPS1, KLHL32, BACH2, CXCR2, HIKESHI, RIC1, ADH6, CD163L1, CCDC117, TRMT2A, IL7R, GALNT10, SMTNL2, TSC22D2, PALS1,
BDNF-AS, GUCY1A2, FRMD5, FADS1, LOC339975, PCDH7, METTL2A, SPINT1, SUPT3H, GPR149, CHN2, BSG, DERA, MDGA2, MAGI1, MAP2, EGFR, GALNT1, SPMIP2, ARFGEF1, SHLD1, AIG1, SLC26A3, MCTP1, KCNIP1,
MTMR3, PLK3, RNF144B, DNAH6, CASZ1, ITPR1, TDRD9, MTHFR, EDAR, GARIN2, PSD3, ATP10B, SYNJ2BP, ADARB2, KIRREL3, CDK8, UBASH3B, ABCC6, PXDNL, ERBB4, ADAMTSL3, ANKFN1, BMPR1B, TPK1, NRXN3,
ELMO1, ZNF385D, CHD9, CYP2C8, SMAD3, PC, MAP4K4, USH2A, SLC6A3, SUSD5, COL25A1, PRICKLE1, CDH13, NOL8, KIAA1671, USP45, CEMIP, CAPSL, PAX2, DSE, P3H2, SLX9, CSMD1, TOGARAM1, KCNJ3,
DEUP1, FGF12, LHPP, RPS6KA2, NRG3, AOX2P, GRIN2B, PTPRD, ALPK3, SDHAF3, HLA-F, MFHAS1, VIT, RHD, CLCN6, ITGAM, THSD7A, LILRA4, SECTM1, TMEM248, ZBTB7C, MYLK, SCFD2, ZNF652, CENPP,
ZNF407, EIF2B3, KCNQ1, FMN2, SOX5, MEMO1, LINC00540, DCLK1, ARMC8, AGBL1, RSU1, RBFOX1, SPAG16, ADGRA3, LIFR, ZEB1, CLSTN2, EIF2S1, TAFA5, PELI2, CCSER1, CAMTA1, CACNA1C, CFAP43, NEGR1,
DENND4B, PTPRS, PODXL, PTPRT, PTPRK, PTCH2, FBLN1, NGEF, COL13A1, SRD5A3, SEZ6L, LDB2, EIF3E, ASS1, C6orf89, TFEC, TMEM87A, TSPAN15, ADCY10, BRD1, HDAC4, TNIK, RIT2, NMRAL2P, CNMD,
MICAL3, MTUS2, AP1S3, CLASP2, ARHGEF3, KIAA1217, PRR16, DOP1A, MACROD1, GBA3, LIMCH1, KIF13B, AJAP1, OSBPL5, RERG, GATAD2B, KIAA1549L, MIS18BP1, ZFPM2, RGS7, ECM2, SLC39A1, PLPP3, LNX1, LOC339862,
ABCC11, UMODL1, GARIN1B, HS3ST4, SCHIP1, SERPINB11, AKNAD1, SORCS1, NAV2, HERC6, PRKCB, WDR72, PRKG1, DMPK, CAPN13, PLD5, MRPL47, NTM, ELOVL6, LAMA2, ASTN2, ATP6V1E1, LUZP2, MAD1L1, LOC728755,
TMEM132D, SBF2, ASPA, IQCJ, KCNB1, GLIS3, UBE2W, ST8SIA6, SEMA5A, SLC24A3, TMEM183A, SPIDR, SCLT1, ZKSCAN2, SEZ6, GALNT13, CDH4, PGAP1, MYO3B, C2orf66, GRM7, ERN2, LINC00687, ZHX2, FAT4,
RANBP1, TMCC1, RAD21, SRGAP1, ARHGAP15, LYN, TRMT9B, UTRN, KIF16B, ITGB2, MTR, CFAP61, SPTBN1, PELP1, NKAIN3, CLOCK, SAMD3, GALNTL6, SEMA4B, CCDC174, FAM111B, TMEM165, MACROD2, LRP5L, FAM163A,
SCN3A, SGK1, NXPH1, CFAP299, KMO, SNAP25, CLIC5, NUP160, OSBPL1A, CD38, LINC00578, FRMD6, CTIF, PDZRN3, ABCC5, CSPP1, SLIT1, TOX, SLC9A9, ENTREP2, PADI3, SGCD, SEMA3E, FGF6, PARD3B,
MICOS10-NBL1, DCAF4, MAN2B2, TTN, SNCA, DAB1, IRAK3, ROS1, PDCL2, CHD2, MYPN, IKBIP, APAF1, VWA3B, TNC, CCDC88C, POGLUT2, MAB21L4, TMTC1, LY6K, ABCA8, ZFYVE1, PCNP, SLC2A5, ERC1,
SPATA6L, OSBPL10, TCF3, MYO3A, DSG3, SAXO6, CPM, CACHD1, HSD17B7, ELP2, NCKAP5, NBEA, RBFOX3, NRDE2, LINS1, ZBTB11, FLJ45872, RGS5, AOX1, ARHGAP18, C15orf32, TGFBR1, DSCAML1, OTX2-AS1, ISX,
ANXA11, MIR99AHG
